eosinophil degranulation
Rattus norvegicus, Gene Ontology annotations

The regulated exocytosis of secretory granules containing preformed mediators such as major basic protein, eosinophil peroxidase, and eosinophil cationic protein by an eosinophil.

Identifier: GO:0043308
Synonyms: eosinophil granule exocytosis
Parent terms: is a leukocyte degranulation; part of eosinophil activation involved in immune response; part of eosinophil mediated immunity
Aspect: biological process
Evidence codes: IDA direct assay; ISO sequence orthology; ISS sequence or structural similarity

Genes annotated directly (4):
- Ccl3 (C-C motif chemokine ligand 3): involved in, ISS; ISO
- Fcer1a (Fc epsilon receptor Ia): involved in, ISO
- Vamp2 (vesicle-associated membrane protein 2): involved in, ISO
- Vamp7 (vesicle-associated membrane protein 7): involved in, IDA PMID:14993220; ISO

Shown not to apply (1):
- Vamp8 (vesicle-associated membrane protein 8): involved in, ISO
